GO term: endothelin A receptor binding
Species: Bos taurus
Database: Gene Ontology annotations
Description: Binding to an endothelin A receptor.
Identifier: GO:0031707
Synonyms: endothelin-1 receptor binding
Parent terms: is a bombesin receptor binding
Aspect: molecular function
Evidence codes: IBA biological aspect of ancestor; IEA electronic annotation

Genes annotated directly (1):
- EDN1 (endothelin 1): enables, IBA; IEA
